ZNF280D (zinc finger protein 280D)
Homo sapiens, ChEA3 tissue library, muscle

Content: genes co-expressed with the factor in samples of this tissue

Co-expressed genes (300):
RP11-9J18.1, SHPRH, ZNF546, BCLAF3, TPRXL, ABCC9, DLEU1, ZBTB25, RP11-386I23.1, GABPB2, FMO5, ZNF506, ZNF891, ZNF383, DPH6, TIGD1, TMC2, KANSL1L, ICE2, RP11-568K15.1, LINS1, RP11-1023L17.1, ZNF527, CATSPER2, RPS6KA5,
CTD-2554C21.2, HYKK, ZFP14, CCDC144BP, ZNF780A, AC000367.1, ERVW-1, ZNF37A, EPC1, POU5F2, LRIG2, AKR1B15, MTO1, ZNF493, RP11-124L9.2, SCAI, GPLD1, ABRAXAS1, AP3B2, MLANA, AL354822.1, CARF, RP11-484L7.2, MBD5, CASP10,
ZNF264, RP11-226E21.4, ZNF717, TPH2, ADAM32, AC024560.3, FAM47E, MAPKAPK5, TCF23, TMEM236, KLF8, ZNF347, FBXO15, ANGEL2, ZNF562, PRDM5, RP11-453N18.1, N4BP2L2, SMAD2, FBXL20, PLEKHD1, TTC34, GPALPP1, AGO3, ZNF44,
INPP5B, ZNF445, GLB1L3, SZT2, RP11-307A17.2, BCAS3, ZNF674, ZNF549, SSTR2, C4BPB, ZNF429, SPATA6L, RNF125, RPAP2, NOPCHAP1, CHP2, LRCH3, HERC2P9, ANKLE1, SLC14A2, SLC35E3, PDE6A, PTH2R, MPV17L, CCDC30,
NFX1, MDM4, C12orf76, ZNF568, KIAA0825, ZBTB37, ZNF793, TMEM106B, GOLGA2P5, CCDC171, ZNF441, ZC3H6, CLN5, ZNF529, CMSS1, ZNF814, BAZ2B, DNAI4, SLC25A16, RP11-646I6.3, RP11-111M22.2, OLA1P3, CSPG4P12, CAPS2, ZNF471,
PIAS2, IKZF3, WDR7, ZNF605, ZC3H12D, MCF2L2, KCNB1, ZNF26, ALPK1, LRRC57, SERPINA10, RBM28, HOOK3, PGBD2, LCLAT1, VPS13B, ZNF440, FYB2, THAP6, TEX9, NPAP1, UBN2, RP11-15J10.8, EFCAB5, PUS10,
HCAR1, SLFN12L, KIR3DX1, TTC7B, SLC60A2, ATXN3, C2orf92, CFLAR, ZNF791, COL28A1, EFCAB3, PXMP4, ZNF225, ZNF774, ZNF585A, ATP9B, GOLGA8R, C2orf81, CTCFL, HINFP, PPP5D1P, RP11-455G16.1, ACSBG1, PDE12, AC008072.1,
NXNL2, IGFL4, ARL17B, POC1B, HLA-L, INO80C, SGK3, SCG3, FCRL5, ZNF480, AC004076.7, ZNF519, CCDC125, ACSF3, WHAMMP2, POLR1HASP, RP11-536C10.3, FNTA, CA5B, BX004987.1, CYB5R5, DGKG, GPR155, FAM228B, BMS1P1,
NEDD4, UGT1A1, SLC27A5, CCDC66, SNX29P2, APOL4, HELB, FRK, FAM221A, ZNF37BP, TMEM192, SANBR, ZDHHC15, ZNF670-ZNF695, ZNF426, CTD-2026D20.3, WHAMMP3, ZNF736, TEX35, CYB5R4, TYW5, RP11-551L14.4, DDX53, RP11-169L17.3, ZNF431,
NCMAP, WFDC11, C12orf60, GK5, INTU, ZNF7, PEX26, HYCC2, PCDHGA6, ZNF571, SCART1, MCPH1, PKD1L2, ZNF283, NRDE2, EFCAB12, ZNF780B, GALR1, SIGLEC8, TRDMT1, DELEC1, GTPBP10, AL023806.1, SSBP2, MTRFR,
ANKAR, RDH16, FGF13, CYP3A5, B4GALNT2, RP1-76C18.1, ADAMTSL3, DDHD1, CEP43, ZNF19, ANXA13, GRM6, CHST12, GSTO2, KATNAL2, PDZD9, HLA-DQA1, RP11-74M13.4, ACSM2A, CLEC2D, SPEF2, OR7D2, MACROD2, CECR7, ACOT11,
ZSCAN30, CCDC144A, CFAP69, ZNF844, LILRB4, TRAPPC3L, SULT1C5P, CATSPERG, CARINH, ZNF224, MCM9, ZNF573, CHRM5, PHC3, KIAA1328, SNX13, TAF8, ZNF773, ITK, ALG11, GVQW1, USP8, CROCCP3, ZNF713, ZNF585B
